Organism: Rattus norvegicus
Source: Gene Ontology annotations
Aspect: molecular function
Evidence codes: IBA biological aspect of ancestor; IEA electronic annotation; ISO sequence orthology

Genes annotated directly (1):
- Mpg (N-methylpurine-DNA glycosylase): enables, IEA; IBA; ISO

GO term: alkylbase DNA N-glycosylase activity
Catalysis of the reaction: DNA with alkylated base + H2O = DNA with abasic site + alkylated base. This reaction is the hydrolysis of DNA by cleavage of the N-C1' glycosidic bond between the target damaged DNA base and the deoxyribose sugar to remove an alkylated base, leaving an apyrimidinic or apurinic site.
Identifier: GO:0003905
Synonyms: alkylbase DNA glycosidase activity; DNA-3-methyladenine glycosidase II activity
Parent terms: is a DNA N-glycosylase activity
